Organism: Aspergillus nidulans FGSC A4
Source: Gene Ontology annotations
Aspect: molecular function
Evidence codes: IBA biological aspect of ancestor; IDA direct assay; IEA electronic annotation

Genes annotated directly (3):
- ANIA_05701: enables, IDA PMID:11285739; IBA; IEA
- ANIA_00354: enables, IDA PMID:11285739; IBA; IEA
- ANIA_01673: enables, IBA; IEA

GO term: 3-deoxy-7-phosphoheptulonate synthase activity
Catalysis of the reaction: D-erythrose 4-phosphate + H2O + phosphoenolpyruvate = 7-phospho-2-dehydro-3-deoxy-D-arabino-heptonate + phosphate.
Identifier: GO:0003849
Synonyms: 2-dehydro-3-deoxyphosphoheptonate aldolase activity
Parent terms: is a transferase activity, transferring alkyl or aryl (other than methyl) groups
